Organism: Homo sapiens
Source: Enrichr library HuBMAP ASCTplusB augmented 2022
Set type: marker genes of a cell type
Resource: https://hubmapconsortium.github.io/ccf-asct-reporter/

Genes (102):
ACVR2A, ACVR2B, AMOTL1, ANKRD50, ARL5B, ARRDC3, BEND3, CBLB, CCDC33, CCNG2, CCNJ, CD24, CDH3, CDK8, CDON, CHRNA3, CLDN6, CNOT6, COL17A1, COL4A6, CRABP2, CTPS2, DACT1, DGKK, DSG2,
ELMOD2, EPB41, EPCAM, FAT1, FBLN1, FHDC1, FNBP1L, FOXO3B, FZD7, GALNT5, GPC3, GPC6, IGFBPL1, IRS1, IRX2, IRX3, ISL1, KDM5B, KRT19, LAMA1, LAMC2, LEMD1, LGR4, LOC105371310, MAML3,
MAPK6, MATCAP2, MEIS1, MIB1, MID1, MIER3, NDNF, NREP, NTS, NUP62CL, PANK3, PATJ, PCDHB2, PDE3A, PEG10, PIK3R3, PLEKHA8, PLEKHG4B, PPP2R3A, PRLR, PRTG, PTK7, PYGO1, RALGPS2, REM2,
RFX7, ROR1, RP11-255H23.2, SCAND3, SCML2, SFRP1, SHROOM3, SLC38A1, SLITRK6, SMARCAD1, ST8SIA2, STAC, STK26, STON1, SUCO, SYNE2, TENM3, TET1, TIGD2, TNFRSF19, TSPAN2, UBTD2, VTCN1, ZKSCAN2, ZNF300,
ZNF627, ZNF887P

Gene list: Exc L6 FEZF2 PROKR2 - Brain
